NFATC3 (nuclear factor of activated T cells 3)
Homo sapiens, ChEA3 tissue library, adipose

Content: genes co-expressed with the factor in samples of this tissue

Co-expressed genes (300):
PARGP1, BMS1P4, AC129778.2, RP11-295P9.13, ZC3H10, AF011889.5, CD99P1, RP11-574E24.3, ZNF839, PRSS51, TPTE2P5, BMS1P7, OR2A1, KCNC2, AC004381.8, LINC00674, RP11-23J9.7, CTD-2547E10.6, VPS11, CASP8AP2, CCDC196, RRN3P2, BP-2171C21.2, RP11-403I13.4, AC007875.2,
CEP164P1, ENPP7P1, RP11-506B6.7, RP11-508N22.9, RPS10P14, BMS1P17, ANTXRLP1, RSU1P2, RP11-407P15.1, OR52H2P, YTHDF3, CLCA4, AC005779.2, RP11-84A14.6, RP11-505K9.4, CDH9, PPP1R2, SPINK7, RP11-403I13.9, RP11-848G14.2, RP11-433C9.3, CTD-2666L21.1, BMS1P2, GPR79P, AP005242.1,
RP11-119J18.1, MRPL35P3, HSFY2, CFAP47, PFN1P4, LGALS9DP, UGT2B17, CTD-2285G11.1, DPPA2P4, CCDC175, RP11-495P10.10, AGAP13P, CLVS2, AC016582.2, CYP4A27P, RP11-15B24.3, C3orf85, MGAM2, ANKRD62P1, SLC39A12, PTP4A1P6, SIGLEC22P, RP11-303G3.6, CPSF1P1, UBE2L2,
RP11-686G8.1, AC093642.5, SI, PARP4P3, GRM5, CTD-2207L17.1, KCNJ13, XX-FW81066F1.2, LCT, CYP4A26P, RP11-885B4.2, CEACAM20, RP1-37E16.12, ALPI, RP11-330M2.4, TRGV1, BRINP3, GLUD1P2, RP11-123K3.4, ZCCHC12, RP11-586K12.13, RP5-937E21.8, RP11-343C2.7, SCAMP1, RP11-119D9.4,
CTC-295J13.3, RP11-43F13.1, RPL23AP18, LY6D, RP11-741G21.1, SERTM2, SPDYE18, DEFB109B, CPLX3, SERPINA15P, CTNNA2, HCG22, OR6F1, RPL13P6, RP11-1221G12.2, CTXN2, RPL23AP11, PPP1R2P1, RP11-343C2.9, AC000095.12, MS4A15, SRP54-AS1, EEF1DP7, RP4-614O4.11, RNASE7,
FAM25A, RP11-382B18.5, RP11-6B6.3, CTD-2313N18.7, RP13-210D15.9, TDH, KRT18P60, SNX18P26, ACSM4, ANOS2P, CHRM1, RP11-402G3.3, ENPP7P4, RP11-613H2.1, GLUD1P6, KCNJ10, RP13-210D15.4, RP4-533D7.3, NKX6-2, KCNJ4, AC009120.3, RP11-402G3.5, HMGN2P27, CALML3, PKD2L2,
ZNF705A, RP11-672F9.1, PGBD4P3, LRRC7, TAOK1, ARSLP1, UBXN8, GPR61, CALCB, TRIM31, RPL23AP64, RP11-506K19.1, FAM3D, GJA9, KRT18P7, RP11-404P21.9, ANKRD18CP, RP11-381O7.3, RP11-77K12.5, MALRD1, OR2A4, CCDC150P1, RP11-401E9.3, ZP3RP, ZNF550,
RP11-392E22.5, PFN1P3, ADAM20P1, KRTAP5-2, ZNF705EP, CSPG4P5, HNRNPA1P7, FAM238A, AC092835.2, RAB40AL, ZNF839P1, AF001550.9, RP11-697N18.3, RFPL1, RP11-553K23.2, RP3-465N24.5, RP11-346M5.1, NBPF5P, CR848007.2, AC007272.3, INHCAP, TRGV2, RP11-15H20.8, RPL7P42, RPL23AP34,
RP11-213G2.1, FAM91A1, SUGT1P3, CA7, GLYCAM1, IFITM4P, STRIP1, TIRAP, ST3GAL1P1, TRIM26BP, APOA4, RP11-403P17.5, DASS-23B5.1, MBL3P, RP11-74C1.2, RP11-1223D19.2, RP11-157L3.6, SPTLC1P1, NUS1P2, EVX1, TMEM191C, OR2A42, DEFB109A, AC144568.4, ENPP7P3,
OR3A3, COX7BP2, ZFP90, LILRA4, RP13-33H18.1, CH17-270A2.2, RP11-454P7.3, RP11-193F5.4, CTD-2104P17.1, RPL23AP51, RP11-353N4.5, OR8T1P, PDE4DIPP4, DUXAP8, TMEM238L, FSTL5, RP11-848P1.9, FAM91A3P, RP11-474N8.9, ZNF267, AC243587.1, HMGN2P5, RP11-113C12.4, TRGV3, PTCHD3P1,
KCNK4, RP11-50E11.2, SLC17A6, RNY4P13, KHDRBS2, GUCY2C, RPS21P4, UBE2Q2P6, ACSM5P1, RP11-231C14.6, MRPL42P4, BMS1P22, ALPP, CKS1BP7, NKAPP1, PTMAP4, NR2E3, RP3-391O22.3, SMIM2, PCBP2, SYNJ2BP-COX16, KRT18P12, RP11-458D21.5, RP11-605P22.1, PPP1R2P2,
RP11-262H14.11, RFPL2, DDN, KIZ, RP11-815J4.6, AP002884.2, LYPD8, UPK1A, AC130709.1, CYP4F25P, CTB-167G5.6, TRGV4, RP11-369J21.13, FAM187B2P, DEFB109D, FAM25BP, GCSHP3, LA16C-60H5.7, SLC71A3P, RP11-23J9.6, SEPTIN14P19, TAS2R12P, SMURF2P1, HMGN2P38, OR52V1P
